Set: West Nile virus lineage 2 capsid protein C (gene: flavivirus polyprotein)
Species: Homo sapiens
Database: Enrichr library Virus-Host PPI P-HIPSTer 2020
Set type: human proteins that interact, or are predicted to interact, with a virus or viral protein
Resource: http://phipster.org/

Genes (37):
HSPA5 H4C1 YWHAG APP SNX1 YWHAB MSN SNX6 NFKB1 TAP1 ILK ING2 ANKRD52 SFN CUL3 H3-3A CDK2 GRIN3A BAG3 YWHAH RABGGTA HSPA8 ANXA7 H3-5 YWHAE
EP300 ANXA11 CDKN2A ESR1 GRB2 H2BC21 YWHAZ ANXA2 SRC CUL1 YWHAQ CTNNB1
